Organism: Macaca mulatta
Source: Gene Ontology annotations
Aspect: biological process
Evidence codes: IEA electronic annotation

Genes annotated directly (1):
- FOXB1 (forkhead box B1): involved in, IEA

GO term: axon target recognition
The process in which an axon recognizes and binds to a set of cells with which it may form stable connections.
Identifier: GO:0007412
Parent terms: is a cell communication; part of axonogenesis
